# BAT3 complex

Organism: Rattus norvegicus
Source: Gene Ontology annotations
Aspect: cellular component
Evidence codes: IBA biological aspect of ancestor; ISO sequence orthology; ISS sequence or structural similarity

A protein complex found in mammals that transfers tail-anchored (TA) proteins from SGTA to GET3 (ASNA1/TRC4) for targeting to the endoplasmic reticulum membrane. Also chaperones polypeptides from the endoplasmic reticulum retrotranslocation machinery to the proteasome, maintaining the solubility of substrates to improve ER-associated protein degradation (ERAD). Consists of BAG6 (BAT3) and its cofactors GET4 (TRC35) and UBL4A.

Genes annotated directly (3):
- Ubl4a (ubiquitin-like 4A): part of, ISS; IBA; ISO
- Get4 (guided entry of tail-anchored proteins factor 4): part of, IBA; ISO
- Bag6 (BAG cochaperone 6): part of, ISS; IBA; ISO

Identifier: GO:0071818
Synonyms: Bag6 complex; BAG6-UBL4A-TRC35 complex
Parent terms: is a ER membrane insertion complex
